Organism: Canis lupus familiaris
Source: Gene Ontology annotations
Aspect: biological process
Evidence codes: IBA biological aspect of ancestor; IEA electronic annotation

Genes annotated directly (3):
- TRMT10A (tRNA methyltransferase 10A): involved in, IEA
- TRMT10B (tRNA methyltransferase 10B): involved in, IBA; IEA
- TRMT5 (tRNA methyltransferase 5): involved in, IBA; IEA

GO term: tRNA N1-guanine methylation
The process whereby a guanine in tRNA is methylated at position N1 of the guanine.
Identifier: GO:0002939
Parent terms: is a tRNA methylation
